Horizontal cells, Retina
Mus musculus, singleCellBase

Papers: Conditional deletion of Des1 in the Mouse retina does not impair the visual cycle in cones | Single-Cell RNA-Seq Analysis of Retinal Development Identififies NFI Factors as Regulating Mitotic Exit and Late-Born Cell Specifification | Reactive microglia and IL1beta/IL-1R1-signaling mediate neuroprotection in excitotoxin-damaged Mouse retina | Single-cell transcriptional logic of cell-fate specification and axon guidance in early born retinal neurons | Cell-Type-Specific Complement Expression in the Healthy and Diseased Retina
Tissue: Retina

Markers, PMID 30645148 (1):
- Onecut2 (one cut domain, family member 2)

Markers, PMID 31128945 (2):
Lhx1, Prox1

Markers, PMID 31128945 (2):
- Lhx1 (LIM homeobox protein 1)
- Prox1 (prospero homeobox 1)

Markers, PMID 31170999 (2):
- Calb1 (calbindin 1)
- Lhx1 (LIM homeobox protein 1)

Markers, PMID 31399471 (2):
Lhx1, Onecut1

Markers, PMID 31775049 (3):
- Lhx1 (LIM homeobox protein 1)
- Prox1 (prospero homeobox 1)
- Pax6 (paired box 6)

Markers, PMID 31843893 (4):
- Calb1 (calbindin 1)
- Gja10 (gap junction protein, alpha 10)
- Lhx1 (LIM homeobox protein 1)
- Onecut1 (one cut domain, family member 1)

Markers, PMID 32166783 (9):
- Prox1 (prospero homeobox 1)
- Calb1 (calbindin 1)
- Lim2 (lens intrinsic membrane protein 2)
- Calb2 (calbindin 2)
- Ntrk1 (neurotrophic tyrosine kinase, receptor, type 1)
- Onecut1 (one cut domain, family member 1)
- Lhx1 (LIM homeobox protein 1)
- Rcvrn (recoverin)
- Onecut2 (one cut domain, family member 2)

Markers, PMID 32457148 (1):
- Lhx1 (LIM homeobox protein 1)

Markers, PMID 32650816 (2):
Lhx1, Pax6

Markers, PMID 32734440 (4):
- Prox1 (prospero homeobox 1)
- Lhx1 (LIM homeobox protein 1)
- Pax6 (paired box 6)
- Calb2 (calbindin 2)
